Organism: Homo sapiens
Source: MSigDB 2026.2.Hs, GO biological process

Members (10):
- CEACAM1 (CEA cell adhesion molecule 1)
- CFLAR (CASP8 and FADD like apoptosis regulator)
- FBXW7 (F-box and WD repeat domain containing 7)
- HPN (hepsin)
- MDK (midkine)
- PTN (pleiotrophin)
- RTN4 (reticulon 4)
- TNF (tumor necrosis factor)
- TNFAIP3 (TNF alpha induced protein 3)
- XBP1 (X-box binding protein 1)

Gene list: GOBP_REGULATION_OF_HEPATOCYTE_PROLIFERATION
regulation of hepatocyte proliferation
Exact source: GO:2000345
